AMED syndrome
Danio rerio, Alliance of Genome Resources disease annotations

A syndrome that is characterized by global developmental delay with impaired intellectual development, onset of bone marrow failure and myelodysplastic syndrome in childhood, and poor overall growth with short stature and that has material basis in homozygous or compound heterozygous mutation in the ADH5 gene on chromosome 4q accompanied by a specific homozygous or heterozygous allele in the ALDH2 gene (E504K) on chromosome 12q24. Defects in both of these genes are necessary for the disorder to manifest, consistent with digenic inheritance.

Identifier: DOID:0080952
Synonyms: AMEDS; AMED SYNDROME, DIGENIC; BMFS7; BONE MARROW FAILURE SYNDROME 7, DIGENIC
Parent terms: is a autosomal recessive disease; is a myelodysplastic syndrome; is a digenic disease; is a intellectual disability; is a Dwarfism; is a Developmental Disabilities
Evidence codes: IEA electronic annotation

Associated genes (1):
- adh5 (alcohol dehydrogenase 5): implicated via orthology, IEA based on ADH5 (Hsa)
